Organism: Homo sapiens
Source: Harmonizome dataset GeneRIF Biological Term Annotations
Set type: biological term
Association: gene-biological term associations from literature-supported statements describing functions of genes
Measurement: association by literature curation

Genes (1247):
A2M ABCA1 ABCB1 ABCC8 ABCG1 ABCG2 ABL1 ABO ACE ACE2 ACP1 ADA ADAMTS1 ADAMTS13 ADCY6 ADH1B ADH5 ADIPOQ ADIPOR1 ADIPOR2 ADM ADORA2A ADORA2B ADORA3 ADRA2B
ADRB1 ADRB2 ADRB3 AGER AGK AGRP AGT AGTR1 AHR AICDA AKR1B10 AKR1C3 AKT1 ALB ALCAM ALDH1A1 ALDH2 ALK ALPL AMER2 AMH AMPD1 AMY1A ANGPT1 ANGPT2
ANXA1 ANXA2 ANXA4 AOC3 APC APCS APEX1 APOA1 APOA5 APOB APOBEC3D APOBEC3G APOC2 APOD APOE APOH APP AQP3 AQP5 AR ARHGDIA ARHGEF2 ARL11 ARRB1 ARRB2
ASGR1 ASMT ASPM ASS1 ATF3 ATF6 ATP2B2 ATP2B4 ATP2C1 ATP4B AXL B2M BACE1 BAG1 BAG3 BANF1 BAX BCHE BCL2 BCL2L1 BCL2L11 BCL3 BCR BDKRB1 BDKRB2
BDNF BECN1 BEST1 BGLAP BIK BIRC2 BIRC3 BIRC5 BLCAP BMP2 BMP4 BMP7 BMPR1A BMPR1B BRAF BRAP BRCA1 BRCA2 BRIP1 BSG BST2 C1GALT1 C1QBP CACNA1A CACNA1E
CADM4 CALCA CAMK2A CAMK2D CAMP CAND1 CAPN2 CAPN3 CARTPT CASP3 CASP8 CASP9 CASR CAST CAT CAV1 CBFA2T3 CBL CBLB CBLC CBX1 CBX5 CCL11 CCL2 CCL5
CCN2 CCN3 CCN6 CCNB1 CCND1 CCNE1 CCNE2 CCR5 CCR7 CD14 CD177 CD200 CD22 CD24 CD244 CD247 CD274 CD28 CD4 CD40 CD40LG CD44 CD5 CD55 CD7
CD70 CD79A CD79B CD82 CD86 CD8A CDC25A CDC42 CDH1 CDH13 CDH16 CDH2 CDK1 CDK16 CDK2 CDK4 CDK5 CDK5R1 CDK6 CDKN1A CDKN1B CDKN2A CEACAM1 CEBPB CES2
CETP CFH CFTR CGA CGB3 CHAT CHGA CHKB CHRM1 CHRM2 CHRM3 CHRNA4 CHRNA7 CLCN1 CLDN2 CLDN3 CLEC10A CLEC11A CLEC7A CLN3 CNBP CNR1 CNR2 COL11A1 COL18A1
COL1A1 COL1A2 COL2A1 COL3A1 COL4A3 COMT CP CPB2 CPT1A CRABP1 CREB1 CREB3 CRH CRHBP CRHR1 CRK CRP CRTAP CRTC2 CRYAA CRYAB CRYGD CSNK1E CST3 CTH
CTLA4 CTNNB1 CTNND1 CTSB CTSH CTSS CTTN CX3CL1 CX3CR1 CXCL1 CXCL10 CXCL12 CXCL2 CXCL5 CXCL8 CXCR3 CXCR4 CYB5R3 CYP17A1 CYP19A1 CYP1A2 CYP1B1 CYP21A2 CYP24A1 CYP26A1
CYP2A13 CYP2A6 CYP2B6 CYP2C19 CYP2C9 CYP2D6 CYP2E1 CYP3A4 CYP3A5 DACH1 DAO DAOA DAXX DBH DCN DDAH1 DDB1 DDR1 DEFA1 DEFA3 DEFA4 DEFA5 DEFB1 DEFB109A DEFB4A
DEGS1 DHCR24 DHODH DHX9 DIABLO DIAPH1 DIO2 DIO3 DKC1 DKK1 DKK3 DLD DLST DNAJB1 DNMT1 DNMT3B DPP4 DPYSL2 DRD1 DRD2 DRD4 DRD5 DSG2 DTNBP1 E2F1
EDN1 EDNRB EEA1 EEF1A1 EGFR EGLN2 EGR1 EIF2AK2 EIF2S1 EIF3F EIF4EBP1 ELANE ELAVL1 ELK1 ELN ENG ENOX2 ENSA EP300 EPHA2 EPHX2 EPM2A EPO ERAS ERBB2
ERVFRD-1 ERVW-1 ESR1 ESR2 EZH2 F13A1 F2 F2R F2RL1 F3 F5 F7 F8 FAAH FABP2 FABP4 FADD FADS2 FANCA FARS2 FAS FASLG FASN FBXO32 FCGR3A
FCN3 FGB FGF1 FGF10 FGF19 FGF2 FGF21 FGF23 FGFR2 FGFR4 FHIT FHL1 FLT1 FLT3 FMR1 FN1 FNDC5 FOLH1 FOS FOSL2 FOXF1 FOXO1 FOXO3 FOXP1 FOXP3
FSCN1 FST FTL FTO FUT2 FUT8 FXN G6PD GABPA GABRA1 GABRA2 GABRB3 GABRG2 GADD45A GADD45G GALNT2 GAPDH GAS1 GAS5 GAST GATA1 GATA3 GBA2 GCG GCLC
GCLM GDF15 GFAP GH1 GHRL GHSR GJA1 GJA8 GJB2 GJC3 GKN1 GKN2 GLA GLCE GLUD1 GNAO1 GNAS GPC1 GPD1 GPRASP1 GPX1 GPX2 GPX4 GRIK5 GRIN1
GRIN2A GRK2 GRM1 GSK3A GSK3B GSPT1 GSTM1 GSTP1 GSTT1 GYS1 H2AX H4C16 H6PD HAMP HAND2 HBA1 HBB HBE1 HBEGF HCRT HCRTR1 HCRTR2 HDAC1 HDAC2 HDAC6
HELLS HEPACAM HES6 HEXA HEXIM1 HFE HGF HGS HIC1 HIF1A HLA-A HLA-B HLA-DQB1 HLA-G HMBS HMGA1 HMGB1 HMGCL HMOX1 HMOX2 HNF4A HNRNPD HOPX HOXA10 HOXA9
HP HPRT1 HRAS HSD11B1 HSD11B2 HSD17B2 HSPA4 HSPA5 HSPB1 HSPB6 HSPB8 HSPD1 HTATIP2 HTN3 HTR1A HTR2A HTR4 HTR7 HTRA1 HTRA3 HTT HVCN1 ICAM1 IDE IDH2
IDO1 IER3 IFITM3 IFNA1 IFNA2 IFNB1 IFNG IFNGR1 IFNL3 IGF1 IGF1R IGF2 IGFBP2 IGFBP3 IGFBP4 IL10 IL12RB2 IL13 IL16 IL17F IL17RA IL18 IL19 IL1B IL1R1
IL1R2 IL1RN IL2 IL22 IL23A IL23R IL2RA IL33 IL4 IL5 IL6 IL6R IL7 IL9 ING2 INHA INHBA INHBB INS INSL3 INSR IP6K1 IRAK1 IRF3 IRS1
IRS2 ITGA2 ITGA5 ITGAL ITGAM ITGB1 ITGB2 ITGB3 ITM2B ITPA ITPK1 JAG1 JAK2 JUN KAT6A KCNA3 KCNA5 KCNB1 KCNC1 KCNE1 KCNE2 KCNH1 KCNH2 KCNJ10 KCNJ15
KCNJ2 KCNK5 KCNN1 KCNN4 KCNQ1 KCNQ2 KDR KIR2DL1 KIT KL KLF2 KLK10 KLK3 KLRC1 KLRK1 KMT2A KMT5C KNL1 KRAS KRT13 KRT18 KRT19 LAMP2 LAMP3 LAT
LCK LCN2 LCT LDHA LDLR LEP LEPR LGALS1 LGALS3 LIF LIFR LINC01081 LIPE LIPG LMNA LMNB1 LMNB2 LOX LPA LPL LRP1 LRP1B LRP5 LRP6 LRRC8A
LRRK2 LTBP1 LTBP4 LVRN LYVE1 MAFB MAGI1 MAOA MAOB MAP1LC3B MAP2 MAP2K1 MAP3K20 MAP3K5 MAP3K8 MAP4K4 MAP6 MAPK1 MAPK14 MAPK3 MAPK7 MAPK8 MAPKAPK2 MAPT MAT1A
MAVS MC4R MCAM MCL1 MCM10 MCM3AP MCMBP MDM2 MECOM MECP2 MED1 MET MFGE8 MFN1 MGAT5 MGMT MGP MIR107 MIR124-1 MIR126 MIR141 MIR142 MIR146A MIR146B MIR148A
MIR149 MIR152 MIR155 MIR15A MIR16-1 MIR18A MIR199A1 MIR199B MIR205 MIR21 MIR212 MIR218-1 MIR22 MIR26A1 MIR27A MIR29A MIR301A MIR301B MIR34A MIR375 MIR451A MIR708 MIR92A1 MIRLET7A1 MIRLET7B
MITF MKI67 MLH1 MLXIP MME MMP1 MMP14 MMP2 MMP8 MMP9 MPL MPO MRTFA MSH2 MSI2 MST1R MSTN MSX1 MT-TL1 MTDH MTHFR MTM1 MTOR MUC1 MUC16
MUC2 MUC5AC MUTYH MX1 MXD3 MYC MYD88 MYH7 MYL2 MYL9 NAMPT NASP NCAM1 NCOR1 NCR1 NDRG2 NDUFA13 NDUFB10 NEDD8 NEFH NEK7 NEU3 NF2 NFATC1 NFE2L2
NFKB1 NFKBIA NFKBIZ NGF NHERF1 NHLRC1 NKX2-3 NOD2 NOL3 NOS1 NOS2 NOS3 NOTCH1 NOTCH3 NOX3 NPC2 NPHS2 NPM1 NPPA NPPB NPPC NPY NR1H3 NR3C1 NR4A1
NRAS NRG1 NRP1 NTN4 NUCB2 NUCLEOLIN NUDT1 NUP155 NUS1 OCLN OGA OGFR OGG1 OGT OLR1 OPRM1 OPTC ORAI1 OXTR P2RX7 P2RY1 P2RY12 P2RY2 PALD1 PALLD
PAPPA PARK7 PARP1 PAWR PCSK2 PCSK9 PDCD1 PDCD4 PDE10A PDGFB PDK1 PDX1 PDYN PEBP1 PECAM1 PER1 PFKFB3 PGF PGR PHF20 PHLPP1 PHOX2B PI4KA PIK3CA PIN1
PIP4K2A PIP5K1B PKP3 PLA2G4A PLA2G7 PLA2R1 PLAT PLAU PLAUR PLCB1 PLG PLIN1 PLK1 PLOD2 PLTP PML PODXL POLG POLG2 POLR2A POMC POMT1 PON1 POSTN PPARA
PPARG PPARGC1A PPARGC1B PPIA PPP1R1B PPP1R3C PPP2CA PPY PRDX3 PREP PRF1 PRKAA1 PRKAA2 PRKACA PRKAG2 PRKCA PRKCD PRKCE PRKCQ PRKCZ PRKN PRL PROC PROM1 PROP1
PROS1 PSEN1 PSMB5 PTBP1 PTEN PTGER3 PTGER4P3 PTGES3 PTGFR PTGIR PTGIS PTGS1 PTGS2 PTH PTH1R PTHLH PTK2 PTK6 PTMA PTP4A3 PTPN11 PTPN2 PTPN6 PTPRC PTPRK
PTTG1 PTX3 PVALB RAC1 RAD51 RAF1 RALA RALBP1 RAN RAPGEF3 RARB RARRES2 RASD2 RASSF1 RB1 RBM10 RBM38 RBP4 RCAN1 RDH12 RECK RELA RET RETN RETREG1
RGN RGS10 RGS2 RGS22 RGS4 RHEB RHOA RHOC RICTOR RLN3 RNASET2 RNF13 ROR2 RPL11 RPS19 RPS23 RREB1 RRM2B RUNX1 RUNX2 RUNX3 RXFP1 RXFP4 RXRA RYR2
S100A1 S100A2 S100B SALL4 SAMHD1 SCAP SCARB1 SCD SCGB2A2 SCN1A SCN5A SCRIB SCT SDC1 SDHAF2 SDHD SEC23B SEL1L SELE SELENOP SELL SELP SEMA3A SEMA4D SEPTIN4
SERPINB2 SERPINB5 SERPINC1 SERPINE1 SERPINF1 SERPINI1 SFPQ SFRP1 SFRP5 SFTPD SHBG SHC1 SHH SHOX SIN3A SIRPA SIRT1 SIRT6 SKA2 SKP2 SLAMF1 SLBP SLC12A3 SLC12A5 SLC13A2
SLC15A1 SLC16A1 SLC16A4 SLC16A7 SLC17A7 SLC18A2 SLC19A1 SLC1A3 SLC20A2 SLC22A2 SLC22A5 SLC2A1 SLC30A4 SLC39A1 SLC3A2 SLC4A1 SLC6A2 SLC6A3 SLC6A4 SLC7A11 SLC9A1 SLC9A5 SLCO1B1 SMAD3 SMAD4
SMAD7 SMN1 SMO SNAI1 SNCA SNCAIP SNCG SND1 SNX12 SOAT1 SOD1 SOD2 SOD3 SOST SOX5 SOX8 SP1 SP3 SPA17 SPARC SPART SPHK1 SPINK1 SPP1 SPRY2
SPTLC2 SQSTM1 SRC SRD5A2 SREBF1 SREBF2 SRF SRSF3 SRSF7 SSTR2 ST14 ST6GALNAC1 ST8SIA2 STAG2 STAT1 STAT3 STAT6 STIM1 STK11 STUB1 SULT1E1 SURF1 SUSD6 SV2A SV2B
SYK SYMPK SYNJ2 SYP TAC1 TACR1 TAGLN TAP1 TARDBP TBCA TBP TBX21 TBX5 TBXA2R TCEAL1 TCF3 TCF7L2 TCL1A TEK TERC TERF2 TERT TET1 TET2 TET3
TF TFAP2A TFE3 TFF1 TFPI TFRC TGFB1 TGFBI TGFBR2 TGFBR3 TGM1 TGM2 THBD THBS1 THRB THY1 TIA1 TIAL1 TICAM1 TICAM2 TIGAR TIMP1 TIMP2 TIMP3 TIRAP
TJP1 TLN1 TLR2 TLR3 TLR4 TLR7 TLR8 TLR9 TM2D1 TMEM70 TNC TNF TNFRSF11B TNFRSF1A TNFRSF4 TNFRSF9 TNFSF10 TNFSF11 TNFSF12 TNFSF13 TNFSF14 TNNC1 TNNI3 TOP1 TOR2A
TP53 TP63 TPMT TRAF3 TRAF6 TRAP1 TRB TRIM28 TRIM63 TRPC1 TRPM8 TRPV2 TRPV4 TSHR TSPO TSSK6 TST TTN TTR TWIST1 TXN TXNIP UBA1 UBB UCHL1
UCN UCP1 UCP2 UCP3 UGCG UGT1A1 UGT1A4 UNG UQCC1 UQCRFS1 UROS USP14 USP15 USP7 VDAC1 VEGFA VEGFC VEGFD VHL VIM VKORC1 VWCE VWF WASL WFS1
WIPF3 WNK3 WNT5A WRN WT1 XBP1 XIAP XPC XRCC1 XRCC3 XRCC5 XRCC6 YWHAZ ZAP70 ZBTB7A ZEB1 ZMPSTE24 ZMYND11 ZNF33A ZNF804A ZP3 ZP4

Gene list: decrease
